lateral root development
Arabidopsis thaliana, Gene Ontology annotations

The process whose specific outcome is the progression of the lateral root over time, from its formation to the mature structure. A lateral root is one formed from pericycle cells located on the xylem radius of the root, as opposed to the initiation of the main root from the embryo proper.

Identifier: GO:0048527
Parent terms: is a post-embryonic root development
Child terms with annotated genes: lateral root morphogenesis (79)
Aspect: biological process
Evidence codes: IBA biological aspect of ancestor; IEA electronic annotation; IEP expression pattern; IGI genetic interaction; IMP mutant phenotype; TAS traceable author statement

Genes annotated directly (56):
- ABCB19 (ATP binding cassette subfamily B19): acts upstream of or within, IMP PMID:17557807
- ABI4 (Integrase-type DNA-binding superfamily protein): acts upstream of or within, IMP PMID:21097710
- AFB3 (auxin signaling F-box 3): acts upstream of or within, IMP PMID:20142497
- AGB1 (GTP binding protein beta 1): acts upstream of or within, IMP PMID:18441222
- AGG2 (G-protein gamma subunit 2): acts upstream of or within, IMP PMID:18441222
- AGL44 (AGAMOUS-like 44): acts upstream of or within, IMP PMID:15667327 | involved in, IMP PMID:9430595
- ARABIDILLO-1 (ARABIDILLO-1): acts upstream of or within, IGI with ARABIDILLO-2 PMID:16434475; IMP PMID:21052782 | involved in, IBA; IEA
- ARABIDILLO-2 (ARABIDILLO-2): acts upstream of or within, IGI with ARABIDILLO-1 PMID:16434475; IMP PMID:21052782 | involved in, IBA; IEA
- ARF19 (auxin response factor 19): acts upstream of or within, IGI with NPH4 PMID:15960621
- AT1G47485 (carboxy-terminally encoded peptide protein): acts upstream of or within, IEP PMID:18315543
- AT3G60650 (uncharacterized protein): acts upstream of or within, IMP PMID:22815541 | involved in, IMP PMID:22815541
- AT5G47390 (myb-like transcription factor family protein): involved in, IMP PMID:23888064
- AtHB23 (homeobox protein 23): acts upstream of or within, IMP PMID:31444832
- BDG1 (alpha/beta-Hydrolases superfamily protein): involved in, IMP PMID:18952782
- BRX (DZC (Disease resistance/zinc finger/chromosome condensation-like region) domain containing protein): acts upstream of or within, IMP PMID:19037657
- CUC1 (NAC (No Apical Meristem) domain transcriptional regulator superfamily protein): acts upstream of or within, TAS PMID:16359384
- ERD9 (Glutathione S-transferase family protein): acts upstream of or within, IMP PMID:20935176
- GATA23 (GATA transcription factor 23): acts upstream of or within, IMP PMID:20888232 | involved in, IBA
- GG1 (Ggamma-subunit 1): acts upstream of or within, IMP PMID:18441222
- ICK1 (Cyclin-dependent kinase inhibitor family protein): acts upstream of or within, IMP PMID:18005227
- IPK1 (inositol-pentakisphosphate 2-kinase 1): acts upstream of or within, IMP PMID:25155524
- LON2 (lon protease 2): acts upstream of or within, IMP PMID:19748917
- LrgB (uncharacterized protein): acts upstream of or within, IMP PMID:29097201
- MYB77 (myb domain protein 77): acts upstream of or within, IMP PMID:17675404
- MYB88 (myb domain protein 88): involved in, IMP PMID:26578169
- NAC1 (NAC domain containing protein 1): acts upstream of or within, TAS PMID:16359384
- NAC6 (NAC domain containing protein 6): involved in, IMP PMID:16359384
- NPH4 (Transcriptional factor B3 family protein / auxin-responsive factor AUX/IAA-like protein): acts upstream of or within, IGI with ARF19 PMID:15960621
- NRT1.1 (nitrate transporter 1.1): acts upstream of or within, IMP PMID:31431511
- NRT2.2 (nitrate transporter 2.2): acts upstream of or within, IMP PMID:16415211
- NRT2:1 (nitrate transporter 2:1): acts upstream of or within, IMP PMID:16157886; IMP PMID:16415211
- ORC3 (origin recognition complex subunit 3): involved in, IEA
- PAS1 (FKBP-type peptidyl-prolyl cis-trans isomerase family protein): acts upstream of or within, IMP PMID:20145257
- PFN2 (profilin 2): acts upstream of or within, IMP PMID:26160044
- PHB3 (prohibitin 3): acts upstream of or within, IMP PMID:20068191
- PRF1 (profilin 1): acts upstream of or within, IMP PMID:26160044
- PRF3 (profilin): acts upstream of or within, IMP PMID:26160044
- PUB9 (plant U-box 9): acts upstream of or within, IGI with RK2 PMID:24965176
- RAV1 (uncharacterized protein): acts upstream of or within, IMP PMID:15040885
- RGF1 (root meristem growth factor 1): involved in, IMP PMID:36516421
- RGF5 (root meristem growth factor): acts upstream of or within, IMP PMID:22307643
- RGF6 (root meristem growth factor): acts upstream of or within, IMP PMID:22307643
- RGF9 (root meristem growth factor): acts upstream of or within, IMP PMID:22307643
- RHA1: acts upstream of or within, IMP PMID:18381353
- RID2 (S-adenosyl-L-methionine-dependent methyltransferases superfamily protein): involved in, IMP PMID:14522871; IMP PMID:21401745
- SNRK2.10 (SNF1-related protein kinase 2.10): acts upstream of or within, IMP PMID:22738204
- TAR2 (tryptophan aminotransferase related 2): acts upstream of or within, IMP PMID:24460551
- TCTP (translationally controlled tumor protein): acts upstream of or within, IMP PMID:19060111
- TET13 (tetraspanin13): acts upstream of or within, IMP PMID:26417009
- UTr7 (UDP-N-acetylglucosamine (UAA) transporter family): acts upstream of or within, IMP PMID:22933714
- WAK4 (wall associated kinase 4): acts upstream of or within, IMP PMID:11402163
- WPP1 (WPP domain protein 1): acts upstream of or within, IMP PMID:15548735 | involved in, IEA
- WPP2 (WPP domain protein 2): acts upstream of or within, IMP PMID:15548735 | involved in, IEA
- WPP3 (WPP domain protein 3): involved in, IEA
- WRKY46 (WRKY DNA-binding protein 46): acts upstream of or within, IMP PMID:26252246
- WRKY75 (WRKY DNA-binding protein 75): acts upstream of or within, IMP PMID:17322336

Further genes annotated to more specific terms (75):
- TIR1 (F-box/RNI-like superfamily protein)
- LBD18 (LOB domain-containing protein 18)
- AIR9 (Outer arm dynein light chain 1 protein)
- AMT1;1 (ammonium transporter 1;1)
- PUCHI (Integrase-type DNA-binding superfamily protein)
- SRO1 (uncharacterized protein)
- EXO70A1 (exocyst subunit exo70 family protein A1)
- LACS2 (long-chain acyl-CoA synthetase 2)
- LOX5 (PLAT/LH2 domain-containing lipoxygenase family protein)
- RLF (reduced lateral root formation)
- HSL2 (HAESA-like 2)
- IAA28 (indole-3-acetic acid inducible 28)
- NOXY2 (uncharacterized protein)
- AT4G35910 (Adenine nucleotide alpha hydrolases-like superfamily protein)
- PCN (Transducin family protein / WD-40 repeat family protein)
- AT5G43590 (Acyl transferase/acyl hydrolase/lysophospholipase superfamily protein)
- AT2G18480 (Major facilitator superfamily protein)
- HB-2 (homeobox protein 2)
- MKK6 (MAP kinase kinase 6)
- LOX1 (lipoxygenase 1)
- LRS1 (Transducin/WD40 repeat-like superfamily protein)
- CR4 (crinkly4)
- LBD29 (lateral organ boundaries-domain 29)
- AT2G42490 (Copper amine oxidase family protein)
- AGL79 (AGAMOUS-like 79)
- TADA (tRNA arginine adenosine deaminase)
- GN (sec7 domain-containing protein)
- AT2G33680 (Tetratricopeptide repeat (TPR)-like superfamily protein)
- AUX1 (Transmembrane amino acid transporter family protein)
- AIR3 (Subtilisin-like serine endopeptidase family protein)
- AT1G71090 (Auxin efflux carrier family protein)
- IAA8 (indoleacetic acid-induced protein 8)
- SRD2 (snRNA activating complex family protein)
- CEG (F-box and associated interaction domains-containing protein)
- NodGS (nodulin/glutamine synthase-like protein)
- IAA14 (indole-3-acetic acid inducible 14)
- ASA1 (anthranilate synthase alpha subunit 1)
- EXPA17 (expansin A17)
- AT5G66815 (uncharacterized protein)
- LAX3 (uncharacterized protein)
- ATXR2 (histone-lysine N-methyltransferase ATXR2)
- PIP5K2 (phosphatidylinositol-4-phosphate 5-kinase 2)
- AIR1 (Auxin-Induced in Root cultures 1)
- CLE17 (CLAVATA3/ESR-RELATED 17)
- AT1G72490 (uncharacterized protein)
- BIG (auxin transport protein (BIG))
- RPD1 (Ubiquitin carboxyl-terminal hydrolase family protein)
- LBD16 (lateral organ boundaries-domain 16)
- IDA (Putative membrane lipoprotein)
- AT2G17500 (Auxin efflux carrier family protein)
- EXPA14 (expansin A14)
- XBAT32 (uncharacterized protein)
- RPT2a (regulatory particle AAA-ATPase 2A)
- ILR2 (iaa-leucine resistant 2)
- AMT1;3 (ammonium transporter 1;3)
- WOX12 (WUSCHEL related homeobox 12)
- CLE16 (CLAVATA3/ESR-RELATED 16)
- ASB1 (anthranilate synthase beta subunit 1)
- CYCA2;3 (CYCLIN A2;3)
- RCD1 (WWE protein-protein interaction domain protein family)
- WOX11 (WUSCHEL related homeobox 11)
- NEK5 (Serine/Threonine kinase catalytic domain protein)
- LBD13 (LOB domain-containing protein 13)
- HAE (Leucine-rich receptor-like protein kinase family protein)
- PLP5 (PATATIN-like protein 5)
- ATMPK13 (Protein kinase superfamily protein)
- PMT5 (polyol/monosaccharide transporter 5)
- AIR12 (auxin-induced in root cultures-like protein)
- CYP38 (cyclophilin 38)
- SKP2A (F-box/RNI-like superfamily protein)
- AIL5 (AINTEGUMENTA-like 5)
- PLP1 (Acyl transferase/acyl hydrolase/lysophospholipase superfamily protein)
- AIL7 (AINTEGUMENTA-like 7)
- XIP1 (Leucine-rich repeat transmembrane protein kinase family protein)
- AIL6 (AINTEGUMENTA-like 6)
